Encephalopathy
Homo sapiens, Human Phenotype Ontology gene annotations

Encephalopathy is a term that means brain disease, damage, or malfunction. In general, encephalopathy is manifested by an altered mental state.

Identifier: HP:0001298
Parent terms: is a Abnormal nervous system physiology
Child terms with annotated genes: Progressive encephalopathy (12); Hepatic encephalopathy (24); Mitochondrial encephalopathy (3); Acute encephalopathy (20); Hypoglycemic encephalopathy (3); Nonprogressive encephalopathy (5); Infantile encephalopathy (7); Congenital encephalopathy (1); Recurrent encephalopathy (1); Epileptic encephalopathy (134)

Genes with this phenotype in their diseases (243):
- TMEM126B: Isolated complex I deficiency (ORPHA:2609, very frequent)
- GALC: Infantile Krabbe disease (ORPHA:206436, occasional)
- SLC2A1 (solute carrier family 2 member 1): Classic glucose transporter type 1 deficiency syndrome (ORPHA:71277, very frequent)
- DGUOK: mitochondrial DNA depletion syndrome 3 (hepatocerebral type) (OMIM:251880)
- MT-ATP6: Isolated ATP synthase deficiency (ORPHA:254913, frequent)
- SCN2A: episodic ataxia, type 9 (OMIM:618924, 1/1)
- SERPINI1: familial encephalopathy with neuroserpin inclusion bodies (OMIM:604218)
- SCO2: cardioencephalomyopathy, fatal infantile, due to cytochrome c oxidase deficiency 1 (OMIM:604377, 7/7)
- SLC25A1: D,L-2-hydroxyglutaric aciduria (OMIM:615182)
- NDUFV2: Isolated complex I deficiency (ORPHA:2609, very frequent); mitochondrial complex I deficiency, nuclear type 7 (OMIM:618229, 1/1)
- DLD: pyruvate dehydrogenase E3 deficiency (OMIM:246900)
- GPT2: glutamate pyruvate transaminase 2 deficiency (OMIM:616281)
- NDUFS3: Isolated complex I deficiency (ORPHA:2609, very frequent); mitochondrial complex I deficiency, nuclear type 8 (OMIM:618230)
- DST: lethal congenital contracture syndrome 12 (OMIM:621511, 1/1)
- EPG5: neurodevelopmental disorder with parkinsonism or other movement abnormalities (OMIM:621506, 1/1)
- ACOX1: Mitchell syndrome (OMIM:618960)
- MT-CO3 (mitochondrially encoded cytochrome c oxidase III): MELAS (ORPHA:550, frequent); MELAS syndrome (OMIM:540000)
- NECAP1: Non-specific early-onset epileptic encephalopathy (ORPHA:442835, very frequent)
- MECP2: severe neonatal-onset encephalopathy with microcephaly (OMIM:300673, 1/1); MECP2-related severe neonatal encephalopathy (ORPHA:209370, very frequent)
- CDK19: Non-specific early-onset epileptic encephalopathy (ORPHA:442835, very frequent)
- KYNU: Hydroxykynureninuria (ORPHA:79155, obligate)
- GABRB2: Non-specific early-onset epileptic encephalopathy (ORPHA:442835, very frequent)
- SPOUT1: neurodevelopmental disorder with poor growth, seizures, and brain abnormalities (OMIM:621154, 1/1)
- JKAMP (JNK1/MAPK8 associated membrane protein): neurodevelopmental disorder with seizures and impaired intellectual and language development (OMIM:621533, 1/1)
- MT-ND6: MELAS (ORPHA:550, frequent); MELAS syndrome (OMIM:540000)
- THAP11: Methylmalonic Aciduria and Homocystinuria, cblL Type (OMIM:620940, 1/1)
- MT-TL2: MELAS syndrome (OMIM:540000)
- SLC25A20: Carnitine-acylcarnitine translocase deficiency (ORPHA:159, very frequent)
- PTPMT1: neurodevelopmental disorder with ataxia and brain abnormalities (OMIM:621199, 1/1)
- ATP5PO: Isolated ATP synthase deficiency (ORPHA:254913, frequent)
- NDUFAF1: Isolated complex I deficiency (ORPHA:2609, very frequent); mitochondrial complex I deficiency, nuclear type 11 (OMIM:618234)
- MPV17: mitochondrial DNA depletion syndrome 6 (hepatocerebral type) (OMIM:256810, 3/17)
- FH: Fumaric aciduria (ORPHA:24, frequent)
- FZR1 (fizzy and cell division cycle 20 related 1): Non-specific early-onset epileptic encephalopathy (ORPHA:442835, very frequent)
- ATP6V1A: Non-specific early-onset epileptic encephalopathy (ORPHA:442835, very frequent)
- APTX: coenzyme Q10 deficiency, primary, 1 (OMIM:607426)
- TRAPPC12: early-onset progressive encephalopathy-hearing loss-pons hypoplasia-brain atrophy syndrome (OMIM:617669, 3/3)
- INPP4A: neurodevelopmental disorder with growth impairment, quadriparesis, and poor or absent speech (OMIM:621354, 1/17)
- AP3B2: Non-specific early-onset epileptic encephalopathy (ORPHA:442835, very frequent)
- GALT: Classic galactosemia (ORPHA:79239, occasional)
- NDUFAF2: Isolated complex I deficiency (ORPHA:2609, very frequent); mitochondrial complex I deficiency, nuclear type 10 (OMIM:618233)
- IBA57: multiple mitochondrial dysfunctions syndrome 3 (OMIM:615330)
- COX15: cardioencephalomyopathy, fatal infantile, due to cytochrome c oxidase deficiency 2 (OMIM:615119)
- OPA1: mitochondrial DNA depletion syndrome 14 (OMIM:621481, 1/1)
- ATP5F1A: combined oxidative phosphorylation deficiency 22 (OMIM:616045, 1/2); Isolated ATP synthase deficiency (ORPHA:254913, frequent); mitochondrial complex V (ATP synthase) deficiency, nuclear type 4B (OMIM:615228, 2/2)
- LRPPRC: congenital lactic acidosis, Saguenay-Lac-Saint-Jean type (OMIM:220111, 1/10)
- GABRA2: Non-specific early-onset epileptic encephalopathy (ORPHA:442835, very frequent)
- NDUFS7: Isolated complex I deficiency (ORPHA:2609, very frequent); mitochondrial complex I deficiency, nuclear type 3 (OMIM:618224)
- CELF2: Non-specific early-onset epileptic encephalopathy (ORPHA:442835, very frequent)
- MT-ND3 (mitochondrially encoded NADH dehydrogenase 3): Isolated complex I deficiency (ORPHA:2609, very frequent)
- GRIN2D: Non-specific early-onset epileptic encephalopathy (ORPHA:442835, very frequent)
- MDGA2: Non-specific early-onset epileptic encephalopathy (ORPHA:442835, very frequent); developmental and epileptic encephalopathy 122 (OMIM:621608, 2/2)
- DPM1 (dolichyl-phosphate mannosyltransferase subunit 1, catalytic): DPM1-CDG (ORPHA:79322, occasional)
- MT-ND2: Isolated complex I deficiency (ORPHA:2609, very frequent)
- OTC: Ornithine transcarbamylase deficiency (ORPHA:664, frequent)
- RANBP2: familial acute necrotizing encephalopathy (OMIM:608033)
- MT-TS1: MELAS (ORPHA:550, frequent); MELAS syndrome (OMIM:540000)
- CYFIP2: Non-specific early-onset epileptic encephalopathy (ORPHA:442835, very frequent)
- SLC19A3: biotin-responsive basal ganglia disease (OMIM:607483)
- RNU2-2: developmental and epileptic encephalopathy 119 (OMIM:621304, 1/2)
- PARS2: Non-specific early-onset epileptic encephalopathy (ORPHA:442835, very frequent)
- NUS1: Non-specific early-onset epileptic encephalopathy (ORPHA:442835, very frequent)
- TWNK (twinkle mtDNA helicase): mitochondrial DNA depletion syndrome 7 (hepatocerebral type) (OMIM:271245, 2/2)
- CLP1: pontocerebellar hypoplasia type 10 (OMIM:615803)
- TIMM50: 3-methylglutaconic aciduria type 9 (ORPHA:505216, very frequent)
- ATP1A3: Cerebellar ataxia-areflexia-pes cavus-optic atrophy-sensorineural hearing loss syndrome (ORPHA:1171, very frequent); Non-specific early-onset epileptic encephalopathy (ORPHA:442835, very frequent)
- GRIK2 (glutamate ionotropic receptor kainate type subunit 2): neurodevelopmental disorder with impaired language and ataxia and with or without seizures (OMIM:619580, 1/11)
- PACS2: Non-specific early-onset epileptic encephalopathy (ORPHA:442835, very frequent)
- SMARCAL1: Schimke immuno-osseous dysplasia (ORPHA:1830, very rare)
- PNPO: pyridoxal phosphate-responsive seizures (OMIM:610090)
- FOXRED1: Isolated complex I deficiency (ORPHA:2609, very frequent)
- CLTC: Non-specific early-onset epileptic encephalopathy (ORPHA:442835, very frequent)
- GLYCTK: D-glyceric aciduria (OMIM:220120, 11/11)
- GABBR2: Non-specific early-onset epileptic encephalopathy (ORPHA:442835, very frequent)
- UFSP2: Non-specific early-onset epileptic encephalopathy (ORPHA:442835, very frequent)
- NDUFB9: Isolated complex I deficiency (ORPHA:2609, very frequent)
- MT-TV (mitochondrially encoded tRNA valine): MELAS syndrome (OMIM:540000)
- DNM1: Lennox-Gastaut syndrome (ORPHA:2382, very frequent); Non-specific early-onset epileptic encephalopathy (ORPHA:442835, very frequent)
- COQ5: coenzyme q10 deficiency, primary, 9 (OMIM:619028, 3/3)
- NDUFS2: Isolated complex I deficiency (ORPHA:2609, very frequent)
- NDUFB3: Isolated complex I deficiency (ORPHA:2609, very frequent); mitochondrial complex I deficiency, nuclear type 25 (OMIM:618246, 1/1)
- MT-TL1: MELAS (ORPHA:550, frequent); MELAS syndrome (OMIM:540000)
- SLC22A5: systemic primary carnitine deficiency disease (OMIM:212140)
- SLC35A1: SLC35A1-congenital disorder of glycosylation (OMIM:603585)
- SLC1A2: Non-specific early-onset epileptic encephalopathy (ORPHA:442835, very frequent)
- GABRG2: Non-specific early-onset epileptic encephalopathy (ORPHA:442835, very frequent)
- ACY1: Aminoacylase 1 deficiency (ORPHA:137754, frequent)
- ITPA: developmental and epileptic encephalopathy, 35 (OMIM:616647)
- D2HGDH: D-2-hydroxyglutaric aciduria (ORPHA:79315, occasional)
- KCNA2: Non-specific early-onset epileptic encephalopathy (ORPHA:442835, very frequent)
- KCNC2: Non-specific early-onset epileptic encephalopathy (ORPHA:442835, very frequent)
- PIGA: multiple congenital anomalies-hypotonia-seizures syndrome 2 (OMIM:300868, 2/2)
- CUX2: Lennox-Gastaut syndrome (ORPHA:2382, very frequent)
- TRAK1: Non-specific early-onset epileptic encephalopathy (ORPHA:442835, very frequent); developmental and epileptic encephalopathy, 68 (OMIM:618201)
- MT-ND5: MELAS (ORPHA:550, frequent); MELAS syndrome (OMIM:540000)
- ACSF3 (acyl-CoA synthetase family member 3): Combined malonic and methylmalonic acidemia (ORPHA:289504, occasional)
- ETHE1: Ethylmalonic encephalopathy (ORPHA:51188, very frequent); ethylmalonic encephalopathy (OMIM:602473)
- GABRB3: Lennox-Gastaut syndrome (ORPHA:2382, very frequent)
- TBCK: hypotonia, infantile, with psychomotor retardation and characteristic facies 3 (OMIM:616900)
- NDUFV1: Isolated complex I deficiency (ORPHA:2609, very frequent)
- GLDC: glycine encephalopathy 1 (OMIM:605899)
- STAT2: primary immunodeficiency with post-measles-mumps-rubella vaccine viral infection (OMIM:616636, occasional)
- NDUFA2: mitochondrial complex I deficiency, nuclear type 13 (OMIM:618235, 1/2)
- MAPK10: Lennox-Gastaut syndrome (ORPHA:2382, very frequent)
- ALDH4A1: Hyperprolinemia type 2 (ORPHA:79101, occasional)
- ASNS: congenital microcephaly - severe encephalopathy - progressive cerebral atrophy syndrome (OMIM:615574)
- ATG7: spinocerebellar ataxia, autosomal recessive 31 (OMIM:619422, 3/10)
- DNM1L: encephalopathy, lethal, due to defective mitochondrial peroxisomal fission 1 (OMIM:614388, 1/1)
- NAGS: Hyperammonemia due to N-acetylglutamate synthase deficiency (ORPHA:927, very rare)
- GABRA5: Non-specific early-onset epileptic encephalopathy (ORPHA:442835, very frequent)
- LYRM7: mitochondrial complex III deficiency nuclear type 8 (OMIM:615838)
- HECW2: neurodevelopmental disorder with hypotonia, seizures, and absent language (OMIM:617268, 1/1)
- GCDH: glutaryl-CoA dehydrogenase deficiency (OMIM:231670, 32/53)
- GBA1: Gaucher disease type 3 (ORPHA:77261, very frequent); Gaucher disease type 2 (ORPHA:77260, very frequent)
- SEMA4D: Primary sclerosing cholangitis (ORPHA:171, very rare)
- MMACHC: Methylmalonic acidemia with homocystinuria, type cblC (ORPHA:79282, occasional)
- GPR35: Primary sclerosing cholangitis (ORPHA:171, very rare)
- COQ9: encephalopathy-hypertrophic cardiomyopathy-renal tubular disease syndrome (OMIM:614654, 1/1)
- AMACR: Congenital bile acid synthesis defect type 4 (ORPHA:79095, frequent)
- MTHFR: Homocystinuria due to methylene tetrahydrofolate reductase deficiency (ORPHA:395, very rare)
- NADK2: progressive encephalopathy with leukodystrophy due to DECR deficiency (OMIM:616034, 1/1)
- MT-ND4: MELAS (ORPHA:550, frequent)
- CNKSR2: Non-specific early-onset epileptic encephalopathy (ORPHA:442835, very frequent)
- COQ2 (coenzyme Q2, polyprenyltransferase): coenzyme Q10 deficiency, primary, 1 (OMIM:607426)
- BSCL2: severe neurodegenerative syndrome with lipodystrophy (OMIM:615924)
- NTRK2: Non-specific early-onset epileptic encephalopathy (ORPHA:442835, very frequent)
- NAXD: NAD(P)HX dehydratase deficiency (OMIM:618321, 6/6)
- DHDDS: Non-specific early-onset epileptic encephalopathy (ORPHA:442835, very frequent)
- ATP5MK: Isolated ATP synthase deficiency (ORPHA:254913, frequent)
- POLG: mitochondrial DNA depletion syndrome 4a (OMIM:203700, 1/3)
- FBXO28: Non-specific early-onset epileptic encephalopathy (ORPHA:442835, very frequent)
- RNH1: encephalitis, acute, infection-induced, susceptibility to, 12 (OMIM:620461, 8/8)
- NUBPL: Isolated complex I deficiency (ORPHA:2609, very frequent)
- FGF12: Non-specific early-onset epileptic encephalopathy (ORPHA:442835, very frequent)
- CACNA1A: Lennox-Gastaut syndrome (ORPHA:2382, very frequent); Non-specific early-onset epileptic encephalopathy (ORPHA:442835, very frequent)
- KCNB1: Non-specific early-onset epileptic encephalopathy (ORPHA:442835, very frequent)
- SNAPIN: neurodevelopmental disorder with structural brain abnormalities and craniofacial abnormalities (OMIM:621393, 1/1)
- SYNJ1: Non-specific early-onset epileptic encephalopathy (ORPHA:442835, very frequent)
- MT-CO1: MELAS (ORPHA:550, frequent); MELAS syndrome (OMIM:540000)
- LIPT2: encephalopathy, neonatal severe, with lactic acidosis and brain abnormalities (OMIM:617668, 3/3)
- NAXE: encephalopathy, progressive, early-onset, with brain edema and/or leukoencephalopathy, 1 (OMIM:617186, 5/5)
- FOXG1: Non-specific early-onset epileptic encephalopathy (ORPHA:442835, very frequent)
- NDUFA1: Isolated complex I deficiency (ORPHA:2609, very frequent)
- PNPT1: combined oxidative phosphorylation defect type 13 (OMIM:614932, 2/2)
- NDUFAF4 (NADH:ubiquinone oxidoreductase complex assembly factor 4): Isolated complex I deficiency (ORPHA:2609, very frequent); mitochondrial complex I deficiency, nuclear type 15 (OMIM:618237, 6/6)
- PTPN23: neurodevelopmental disorder and structural brain anomalies with or without seizures and spasticity (OMIM:618890, 1/1)
- TMEM70: mitochondrial complex V (ATP synthase) deficiency, nuclear type 2 (OMIM:614052)
- CACNA2D1: Non-specific early-onset epileptic encephalopathy (ORPHA:442835, very frequent)
- CLPB: 3-methylglutaconic aciduria-neonatal cataract-neurologic involvement-congenital neutropenia syndrome (ORPHA:445038, frequent)
- NDUFAF5: Isolated complex I deficiency (ORPHA:2609, very frequent)
- DALRD3: Non-specific early-onset epileptic encephalopathy (ORPHA:442835, very frequent)
- TCF4: Primary sclerosing cholangitis (ORPHA:171, very rare)
- RFC4: Morimoto-Ryu-Malicdan neuromuscular syndrome (OMIM:621010, 1/1)
- UGT1A1 (UDP glucuronosyltransferase family 1 member A1): Crigler-Najjar syndrome type 1 (OMIM:218800)
- SCN3A: Non-specific early-onset epileptic encephalopathy (ORPHA:442835, very frequent)
- PRNP: Spongiform Encephalopathy with Neuropsychiatric Features (OMIM:606688)
- NDUFS8: Isolated complex I deficiency (ORPHA:2609, very frequent)
- TIMMDC1: Isolated complex I deficiency (ORPHA:2609, very frequent)
- AARS1: Non-specific early-onset epileptic encephalopathy (ORPHA:442835, very frequent)
- MTO1: Mitochondrial hypertrophic cardiomyopathy with lactic acidosis due to MTO1 deficiency (ORPHA:314637, frequent)
- TSFM: fatal mitochondrial disease due to combined oxidative phosphorylation defect type 3 (OMIM:610505, 1/2)
- SIK1: developmental and epileptic encephalopathy, 30 (OMIM:616341)
- HIVEP2 (HIVEP zinc finger 2): intellectual developmental disorder, autosomal dominant 43 (OMIM:616977, 1/6)
- CHD2: Lennox-Gastaut syndrome (ORPHA:2382, very frequent)
- SZT2 (SZT2 subunit of KICSTOR complex): Non-specific early-onset epileptic encephalopathy (ORPHA:442835, very frequent)
- NDUFAF3: Isolated complex I deficiency (ORPHA:2609, very frequent)
- ATP1A2: Non-specific early-onset epileptic encephalopathy (ORPHA:442835, very frequent)
- GFM1: Hepatoencephalopathy due to combined oxidative phosphorylation defect type 1 (ORPHA:137681, frequent)
- SCN8A: Non-specific early-onset epileptic encephalopathy (ORPHA:442835, very frequent)
- SERAC1: 3-methylglutaconic aciduria with deafness, encephalopathy, and Leigh-like syndrome (OMIM:614739); MEGDEL syndrome (ORPHA:352328, frequent)
- YWHAG: Non-specific early-onset epileptic encephalopathy (ORPHA:442835, very frequent)
- SMC5: Atelis syndrome 2 (OMIM:620185, 1/4)
- CHASERR: neurodevelopmental disorder with dysmorphic facies, absent speech and ambulation, and brain abnormalities (OMIM:621012, 1/1)
- CACNA1B: Non-specific early-onset epileptic encephalopathy (ORPHA:442835, very frequent)
- ACTL6B: Non-specific early-onset epileptic encephalopathy (ORPHA:442835, very frequent)
- MT-CYB: MELAS syndrome (OMIM:540000)
- ATP5F1D: Isolated ATP synthase deficiency (ORPHA:254913, frequent); mitochondrial complex V (ATP synthase) deficiency, nuclear type 5 (OMIM:618120)
- HIBCH: Neurodegeneration due to 3-hydroxyisobutyryl-CoA hydrolase deficiency (ORPHA:88639, occasional)
- NDUFAF8: Isolated complex I deficiency (ORPHA:2609, very frequent)
- HCN1: Non-specific early-onset epileptic encephalopathy (ORPHA:442835, very frequent)
- NDUFS6 (NADH:ubiquinone oxidoreductase subunit S6): Isolated complex I deficiency (ORPHA:2609, very frequent); mitochondrial complex I deficiency, nuclear type 9 (OMIM:618232)
- SLC6A9: atypical glycine encephalopathy (OMIM:617301)
- MPC1 (mitochondrial pyruvate carrier 1): mitochondrial pyruvate carrier deficiency (OMIM:614741, occasional)
- NDUFB11: Isolated complex I deficiency (ORPHA:2609, very frequent)
- TPK1: childhood encephalopathy due to thiamine pyrophosphokinase deficiency (OMIM:614458, 1/5)
- TGFB1: inflammatory bowel disease, immunodeficiency, and encephalopathy (OMIM:618213)
- CA5A: hyperammonemic encephalopathy due to carbonic anhydrase VA deficiency (OMIM:615751, 1/4)
- GLUL: congenital brain dysgenesis due to glutamine synthetase deficiency (OMIM:610015)
- ATAD3A: pontocerebellar hypoplasia, hypotonia, and respiratory insufficiency syndrome, neonatal lethal (OMIM:618810, 26/26)
- MT-ND1: MELAS (ORPHA:550, frequent); Isolated complex I deficiency (ORPHA:2609, very frequent); MELAS syndrome (OMIM:540000)
- COX16: mitochondrial complex IV deficiency, nuclear type 22 (OMIM:619355, 2/2)
- NFU1: hereditary spastic paraplegia 93 (OMIM:620938, 1/17); Multiple mitochondrial dysfunctions syndrome type 1 (ORPHA:401869, frequent)
- TBCE: encephalopathy, progressive, with amyotrophy and optic atrophy (OMIM:617207)
- MT-TQ: MELAS (ORPHA:550, frequent); MELAS syndrome (OMIM:540000)
- NDUFB10: Isolated complex I deficiency (ORPHA:2609, very frequent)
- MT-TH: MELAS (ORPHA:550, frequent); MELAS syndrome (OMIM:540000)
- RNASEH2B: Aicardi-Goutieres syndrome 2 (OMIM:610181)
- PSAP: Infantile Krabbe disease (ORPHA:206436, occasional)
- MT-TS2: MELAS (ORPHA:550, frequent); MELAS syndrome (OMIM:540000)
- MT-TF: MELAS (ORPHA:550, frequent); MELAS syndrome (OMIM:540000)
- NDUFA9: Isolated complex I deficiency (ORPHA:2609, very frequent)
- SCN1A: Lennox-Gastaut syndrome (ORPHA:2382, very frequent); Non-specific early-onset epileptic encephalopathy (ORPHA:442835, very frequent)
- EEF1A2: Non-specific early-onset epileptic encephalopathy (ORPHA:442835, very frequent)
- NDUFA6: Isolated complex I deficiency (ORPHA:2609, very frequent); mitochondrial complex I deficiency, nuclear type 33 (OMIM:618253)
- CRNKL1: progressive microcephaly with simplified gyral pattern and cerebellar hypoplasia (OMIM:621436, 1/1)
- SLC38A3 (solute carrier family 38 member 3): Non-specific early-onset epileptic encephalopathy (ORPHA:442835, very frequent)
- SLC52A3: Brown-Vialetto-van Laere syndrome 1 (OMIM:211530, 1/9)
- NDUFS4: Isolated complex I deficiency (ORPHA:2609, very frequent)
- FBXL4: mitochondrial DNA depletion syndrome 13 (OMIM:615471, 3/3)
- SYNGAP1: Non-specific early-onset epileptic encephalopathy (ORPHA:442835, very frequent)
- TBCD: early-onset progressive diffuse brain atrophy-microcephaly-muscle weakness-optic atrophy syndrome (OMIM:617193)
- MT-CO2: MELAS (ORPHA:550, frequent); MELAS syndrome (OMIM:540000)
- MT-ATP8 (mitochondrially encoded ATP synthase 8): Isolated ATP synthase deficiency (ORPHA:254913, frequent)
- CYC1: mitochondrial complex III deficiency nuclear type 6 (OMIM:615453, 1/2)
- TUFM: combined oxidative phosphorylation defect type 4 (OMIM:610678)
- MT-TK: MELAS syndrome (OMIM:540000); Mitochondrial DNA-related cardiomyopathy and hearing loss (ORPHA:1349, frequent)
- NDUFA11: Isolated complex I deficiency (ORPHA:2609, very frequent); mitochondrial complex I deficiency, nuclear type 14 (OMIM:618236)
- ATP5F1E: Isolated ATP synthase deficiency (ORPHA:254913, frequent)
- FADD: FADD-related immunodeficiency (OMIM:613759, 4/4); FADD-related immunodeficiency (ORPHA:306550, obligate)
- DBR1: xerosis and growth failure with immune and pulmonary dysfunction syndrome (OMIM:620510, 2/4)
- PPP3CA: Non-specific early-onset epileptic encephalopathy (ORPHA:442835, very frequent)
- NOTCH3: CADASIL (ORPHA:136, occasional)
- DEPDC5: Non-specific early-onset epileptic encephalopathy (ORPHA:442835, very frequent)
- MT-TW: MELAS (ORPHA:550, frequent); MELAS syndrome (OMIM:540000)
- ATPAF2: Isolated ATP synthase deficiency (ORPHA:254913, frequent)
- IDH2: D-2-hydroxyglutaric aciduria (ORPHA:79315, occasional)
- FDXR: multiple mitochondrial dysfunctions syndrome 9B (OMIM:620887, 3/3)
- UBA5: Non-specific early-onset epileptic encephalopathy (ORPHA:442835, very frequent)
- ITPR3: immunodeficiency 133 (OMIM:621254, 1/1)
- HMGCL: 3-hydroxy-3-methylglutaric aciduria (ORPHA:20, occasional); 3-hydroxy-3-methylglutaric aciduria (OMIM:246450, 5/34)
- CPT2: encephalopathy, acute, infection-induced, susceptibility to, 4 (OMIM:614212)
- SUCLG1 (succinate-CoA ligase GDP/ADP-forming subunit alpha): mitochondrial DNA depletion syndrome 9 (OMIM:245400); Fatal infantile lactic acidosis with methylmalonic aciduria (ORPHA:17, frequent)
- ACAD9: Acyl-CoA dehydrogenase 9 deficiency (ORPHA:99901, frequent); acyl-CoA dehydrogenase 9 deficiency (OMIM:611126, 3/4)
- MST1: Primary sclerosing cholangitis (ORPHA:171, very rare)
- RNASEH2C: Aicardi-Goutieres syndrome 3 (OMIM:610329)
- MT-TC: MELAS syndrome (OMIM:540000)
- SLC13A5: Non-specific early-onset epileptic encephalopathy (ORPHA:442835, very frequent)
- KCNH5: Non-specific early-onset epileptic encephalopathy (ORPHA:442835, very frequent)
- MMADHC: methylmalonic aciduria and homocystinuria type cblD (OMIM:277410, 1/1)
- LIAS: lipoic acid synthetase deficiency (OMIM:614462)
- NDUFS1: Isolated complex I deficiency (ORPHA:2609, very frequent)
- ATAD1: hyperekplexia 4 (OMIM:618011)
- HMGCS2: 3-hydroxy-3-methylglutaryl-CoA synthase deficiency (OMIM:605911, 9/10)

Genes in whose patients this phenotype was looked for and not seen (2):
- RNU4-2 (RNA, U4 small nuclear 2): neurodevelopmental disorder with hypotonia, brain anomalies, distinctive facies, and absent language (OMIM:620851, 0/49)
- MBTPS1 (membrane bound transcription factor peptidase, site 1): cataract, alopecia, oral mucosal disorder, and psoriasis-like syndrome (OMIM:621252, 0/2)

Further genes annotated to more specific terms (140):
ABAT, ABCB1, ACADS, ADAM22, AFF3, ALG9, ALMS1, AP2M1, ARHGEF9, ARV1, ARX, BCS1L, BOLA3, CACNA1E, CACNA2D2, CAD, CALR, CARS2, CASK, CCDC88A, CDKL5, CHKA, CLCN4, CLCNKB, COG8,
COQ4, CPLX1, CPT1A, CRLS1, DCX, DENND5A, DMXL2, DOCK7, DPAGT1, DPM2, EIF2AK3, F5, FBLN1, FBP1, FCSK, FEM1B, FOCAD, FRRS1L, GABRA1, GABRB1, GLS, GNAO1, GRIN1, GRIN2A, GRIN2B,
GRM7, GUF1, HADH, HNRNPR, HNRNPU, HSD17B10, HTRA1, IL12A, IL12RB1, IRF5, JAK2, KCNA1, KCNQ2, KCNQ5, KCNT1, KCNT2, KMT2E, LGI1, MAST3, MDH1, MDH2, MED23, MEF2C, MMEL1, MSL2,
MYRF, NAPB, NBAS, NEUROD2, NEXMIF, NRXN1, NSF, PAFAH1B1, PCCA, PCCB, PCK1, PCK2, PHACTR1, PIGP, PIGQ, PLCB1, PMPCB, PNKP, POLR1A, POU2AF1, RHOBTB2, RINT1, RNF13, ROGDI, RYR1,
SCN1B, SH2D1A, SLC12A3, SLC25A12, SLC25A13, SLC25A15, SLC25A22, SLC32A1, SLC35A2, SLC6A1, SLC9A6, SPIB, SPTAN1, SQOR, ST3GAL3, STAG1, STXBP1, SUCLA2, TBC1D24, TH, TNFSF15, TNPO3, TRA2B, TRAF3, TREX1,
TRIM8, TRIT1, TSEN54, TSPOAP1, TULP3, UBR5, UGDH, UNC13A, UNC80, WDR45, WWOX, XIAP, ZNF668, ZNFX1, ZNHIT3
